# non-growing cell tip

Organism: Candida dubliniensis CD36
Source: Gene Ontology annotations
Aspect: cellular component
Evidence codes: IEA electronic annotation

A cell tip at which no growth takes place. For example, in fission yeast the cell end newly formed by cell division does not grow immediately upon its formation, and lacks actin cytoskeletal structures.

Genes annotated directly (1):
- KIN2 (serine/threonine protein kinase): located in, IEA

Further genes annotated to more specific terms (2):
CD36_06270, GLC7

Identifier: GO:0035839
Synonyms: non-growing cell end
Parent terms: is a cell tip
Child terms with annotated genes: cell cortex of non-growing cell tip (2)
